Organism: Danio rerio
Source: Gene Ontology annotations
Aspect: cellular component
Evidence codes: IBA biological aspect of ancestor; IDA direct assay; IEA electronic annotation

Genes annotated directly (3):
- cdh1 (cadherin 1, type 1, E-cadherin (epithelial)): located in, IDA PMID:10456847
- ctnnb1 (catenin beta 1): located in, IDA PMID:10456847
- ctnna1 (catenin alpha 1): located in, IDA PMID:10456847

Genes annotated directly: located in, IEA (8):
- nherf1b (NHERF family PDZ scaffold protein 1b)
- cd44b (CD44 molecule (IN blood group) b)
- myo7ab (myosin VIIAb)
- myo6a (myosin VIa)
- cd44a (CD44 molecule (IN blood group) a)
- otop1 (otopetrin 1)
- myo6b (myosin VIb)
- myo7aa (myosin VIIAa)

Genes annotated directly: is active in, IBA (11):
myo1ha msnb myo1d msna myo1g fscn1b enpp7.2 myo1f enpp7.1 myo1ca prom1a

Further genes annotated to more specific terms (2):
slc7a11, prom1b

GO term: microvillus
Thin cylindrical membrane-covered projections on the surface of an animal cell containing a core bundle of actin filaments. Present in especially large numbers on the absorptive surface of intestinal cells.
Identifier: GO:0005902
Parent terms: is a actin-based cell projection
Child terms with annotated genes: microvillus membrane (3)
